S-adenosylmethionine-homocysteine S-methyltransferase activity
Mus musculus, Gene Ontology annotations

Catalysis of the reaction: S-adenosyl-L-methionine + L-homocysteine = S-adenosyl-L-homocysteine + L-methionine.

Identifier: GO:0008898
Parent terms: is a S-methyltransferase activity; is a S-adenosylmethionine-dependent methyltransferase activity
Aspect: molecular function
Evidence codes: ISO sequence orthology

Genes annotated directly (1):
- Bhmt2 (betaine-homocysteine methyltransferase 2): enables, ISO PMID:11087663
